Organism: Drosophila melanogaster
Source: Alliance of Genome Resources curated wild-type expression

Genes expressed here (1):
- Ugt36D1 (UDP-glycosyltransferase family 36 member D1): (adult stage, in situ reporter)

Structure: subregion EDM of AMMC zone E
Subregion of AMMC zone E. This is a dorsal branch from bundle EA that is rich in the presynapses of Johnston organ neurons. It gives off a short posterior protrusion (subregion EDP) from its medial part and a further protrusion (EDC) from its tip as it thins out.
Identifier: FBbt:00047908
Synonyms: antennal mechanosensory and motor center subarea EDM; bundle E dorsomedial; Johnston organ neuron bundle EDM; JON bundle EDM; JON-EDM bundle; primary auditory center subarea EDM
Parent terms: is a synaptic neuropil subdomain; part of antennal mechanosensory and motor center zone E
